GPA33 (Homo sapiens): relations recorded in curated interaction databases

GPA33 interacts with ATE1 (BioGRID) [PMID 33961781]; CTDSP2 (BioGRID) [PMID 33961781]; DNAJC11 (BioGRID) [PMID 33961781]; EMP3 (IntAct/BioGRID) [PMID 32296183]; ENTPD3 (IntAct/BioGRID) [PMID 32296183]; GPX4 (BioGRID) [PMID 33961781]; HNRNPL (BioGRID) [PMID 28611215]; KLHL22 (BioGRID) [PMID 33961781]; MALL (IntAct/BioGRID) [PMID 32296183]; NHP2 (BioGRID) [PMID 33852194]; NRSN1 (IntAct/BioGRID) [PMID 32296183]; NSF (BioGRID) [PMID 33961781]; NSG1 (IntAct/BioGRID) [PMID 32296183]; POT1 (IntAct/BioGRID) [PMID 21044950]; SHMT2 (BioGRID) [PMID 22658674]; SMCO4 (IntAct/BioGRID) [PMID 32296183]; UPK2 (IntAct/BioGRID) [PMID 32296183].